Relations of Homo sapiens RALYL in curated interaction databases, through Pathway Commons

RALYL interacts with ACE (IntAct) [PMID 24502978]; ACOT7 (IntAct) [PMID 24502978]; ACSBG1 (IntAct) [PMID 24502978]; ADISSP (IntAct/BioGRID) [PMID 16189514]; AEBP2 (IntAct/BioGRID) [PMID 16189514]; AEN (IntAct/BioGRID) [PMID 25416956]; AHSA1 (IntAct) [PMID 24502978]; AQR (BioGRID) [PMID 26186194]; ATAD2 (IntAct) [PMID 24502978]; BRPF3 (BioGRID) [PMID 31753913]; BYSL (IntAct/BioGRID) [PMID 25416956]; CAMK2A (IntAct/BioGRID) [PMID 32296183]; CCDC12 (IntAct/BioGRID) [PMID 26186194, 28514442, 33961781]; CCDC85B (IntAct/BioGRID) [PMID 16189514]; CCDC9 (IntAct/BioGRID) [PMID 26186194, 28514442, 33961781]; CD247 (IntAct) [PMID 24502978]; CDC40 (IntAct/BioGRID) [PMID 26186194, 28514442, 33961781]; CEP170P1 (IntAct/BioGRID) [PMID 10688190, 16189514, 19447967]; CFLAR (IntAct) [PMID 24502978]; CIT (BioGRID) [PMID 31586073]; CRNKL1 (IntAct/BioGRID) [PMID 26186194, 28514442, 33961781]; CUL7 (BioGRID) [PMID 31343991]; CWF19L1 (BioGRID) [PMID 26186194, 33961781]; DHX9 (IntAct) [PMID 24502978]; DLST (IntAct/BioGRID) [PMID 29128334].
RALYL interacts with DNASE1L3 (IntAct) [PMID 24502978]; DNHD1 (IntAct) [PMID 24502978]; EEF1G (IntAct) [PMID 24502978]; EIF5A (IntAct) [PMID 24502978]; ELAVL2 (BioGRID) [PMID 26186194]; ESS2 (IntAct/BioGRID) [PMID 26186194, 28514442, 33961781]; EWSR1 (IntAct/BioGRID) [PMID 16189514, 24502978]; EXOSC7 (BioGRID) [PMID 34133714]; FXR1 (IntAct/BioGRID) [PMID 21653829]; FXR2 (IntAct/BioGRID) [PMID 16189514, 21653829]; H2AZ2 (IntAct) [PMID 24502978]; H4C1 (IntAct) [PMID 24502978]; H4C11 (IntAct) [PMID 24502978]; H4C12 (IntAct) [PMID 24502978]; H4C13 (IntAct) [PMID 24502978]; H4C14 (IntAct) [PMID 24502978]; H4C15 (IntAct) [PMID 24502978]; H4C16 (IntAct) [PMID 24502978]; H4C2 (IntAct) [PMID 24502978]; H4C3 (IntAct) [PMID 24502978]; H4C4 (IntAct) [PMID 24502978]; H4C5 (IntAct) [PMID 24502978]; H4C6 (IntAct) [PMID 24502978]; H4C8 (IntAct) [PMID 24502978]; H4C9 (IntAct) [PMID 24502978].
RALYL interacts with HNRNPA3 (IntAct) [PMID 24502978]; HNRNPC (IntAct/BioGRID) [PMID 10688190, 16189514, 19447967, 25416956, 32296183]; HNRNPCL1 (IntAct/BioGRID) [PMID 32296183]; HNRNPCL2 (IntAct/BioGRID) [PMID 24502978, 32296183]; HNRNPH1 (IntAct) [PMID 24502978]; HNRNPK (BioGRID) [PMID 34133714]; HNRNPU (IntAct) [PMID 24502978]; IQANK1 (IntAct) [PMID 24502978]; ISY1 (IntAct/BioGRID) [PMID 26186194, 28514442]; KIF14 (BioGRID) [PMID 31586073]; KIF20A (BioGRID) [PMID 31586073]; KIF23 (BioGRID) [PMID 31586073]; LMO3 (IntAct/BioGRID) [PMID 16189514]; LRPPRC (IntAct) [PMID 24502978]; LRRK2 (BioGRID) [PMID 19001729]; MACROH2A1 (IntAct) [PMID 24502978]; MBD2 (IntAct/BioGRID) [PMID 21653829]; MCRS1 (IntAct/BioGRID) [PMID 16189514]; NAP1L1 (IntAct) [PMID 24502978]; NLGN1 (IntAct) [PMID 24502978]; NOLC1 (IntAct) [PMID 24502978]; NPM1 (IntAct) [PMID 24502978]; NSUN5P2 (IntAct) [PMID 24502978]; NUP205 (IntAct) [PMID 24502978]; NXF1 (BioGRID) [PMID 34133714].
RALYL interacts with PCBP2 (BioGRID) [PMID 34133714]; PLEKHA4 (BioGRID) [PMID 31091453]; PNN (IntAct/BioGRID) [PMID 26186194, 28514442]; PPIE (IntAct/BioGRID) [PMID 28514442, 33961781]; PRC1 (BioGRID) [PMID 31586073]; PRKDC (IntAct) [PMID 24502978]; PRKN (BioGRID) [PMID 35256949]; PRKRA (IntAct/BioGRID) [PMID 26186194, 28514442]; PSMF1 (IntAct/BioGRID) [PMID 10688190, 19447967]; PWP2 (IntAct) [PMID 24502978]; RAB1A (IntAct) [PMID 24502978]; RALY (IntAct/BioGRID) [PMID 24502978, 26186194, 28514442, 32296183, 33961781]; RBM22 (IntAct/BioGRID) [PMID 26186194, 28514442, 33961781]; RBM3 (BioGRID) [PMID 26472337]; RBM41 (IntAct/BioGRID) [PMID 16189514, 25416956]; RIC1 (IntAct) [PMID 24502978]; RPS27A (IntAct) [PMID 24502978]; SF3A1 (BioGRID) [PMID 26186194]; SF3B3 (IntAct) [PMID 24502978]; SKA2 (IntAct/BioGRID) [PMID 26186194, 28514442, 33961781]; SKOR1 (IntAct) [PMID 24502978]; SLC25A5 (IntAct) [PMID 24502978]; TFRC (BioGRID) [PMID 34709727]; THAP1 (IntAct/BioGRID) [PMID 16189514, 25416956, 25910212, 32296183]; TIGD3 (IntAct/BioGRID) [PMID 32296183].
RALYL interacts with TMF1 (IntAct) [PMID 24502978]; TNPO1 (IntAct) [PMID 27107014]; TRAF7 (IntAct/BioGRID) [PMID 26186194, 28514442, 33961781]; TSC1 (IntAct/BioGRID) [PMID 21653829]; TSNAX (IntAct/BioGRID) [PMID 10688190, 19447967]; UBE2I (BioGRID) [PMID 34133714]; VHL (BioGRID) [PMID 21942715]; XAB2 (IntAct/BioGRID) [PMID 26186194, 28514442, 33961781]; YBX1 (IntAct) [PMID 22118625]; YTHDC1 (IntAct/BioGRID) [PMID 26186194, 28514442, 33961781]; ZC3H14 (IntAct/BioGRID) [PMID 26186194, 28514442, 33961781]; ZNF408 (IntAct/BioGRID) [PMID 16189514].